Disease: developmental and epileptic encephalopathy, 74
Species: Homo sapiens
Database: GenCC gene-disease validity submissions
Identifier: MONDO:0032725

Genes (1):
- GABRG2 (gamma-aminobutyric acid type A receptor subunit gamma2): strong (autosomal dominant, Labcorp Genetics (formerly Invitae)) PMID:27864268 PMID:31004928; strong (autosomal dominant, PanelApp Australia) PMID:11326274 PMID:11326275
